Organism: Homo sapiens
Source: Orphanet rare diseases and associated genes

Associated genes (3):
- AAAS (aladin WD repeat nucleoporin): disease-causing germline mutation(s), PMID:11159947 PMID:20674935 PMID:11815731
- TRAPPC11 (trafficking protein particle complex subunit 11): disease-causing germline mutation(s), PMID:27707803
- GMPPA (GDP-mannose pyrophosphorylase A): disease-causing germline mutation(s) (loss of function), PMID:24035193

Disease: Triple A syndrome
Triple A syndrome is a very rare multisystem disease characterized by adrenal insufficiency with isolated glucocorticoid deficiency, achalasia, alacrima, autonomic dysfunction and neurodegeneration.
Identifier: ORPHA:869
Parent terms: is a Syndromic esophageal malformation; is a Rare hereditary disease with peripheral neuropathy; is a Rare syndromic intellectual disability without multiple congenital anomalies/dysmorphic syndrome; is a Congenital alacrima; is a Genetic chronic primary adrenal insufficiency; is a Genetic syndromic esophageal malformation
